regulation of Wnt signaling pathway (GO:0030111)
Caenorhabditis elegans, WormEnrichr library Coexpression Predicted GO Biological Process 2018

Set type: genes predicted for the term from their co-expression with genes already linked to it

Genes (70):
- alg-2 (Protein argonaute-1)
- ama-1 (DNA-directed RNA polymerase II subunit RPB1)
- ani-1 (Anillin-like protein 1)
- asd-1 (RRM domain-containing protein)
- atm-1 (Serine/threonine-protein kinase ATM)
- cam-1 (Tyrosine-protein kinase receptor cam-1)
- capg-1 (Condensin complex subunit capg-1)
- cbp-1 (Protein cbp-1)
- cdc-25.2 (M-phase inducer phosphatase;M-phase inducer phosphatase cdc-25.2)
- cdh-4 (Cadherin-4)
- cls-3 (Protein CLASP-3)
- coh-1 (Rad21/Rec8-like protein C-terminal eukaryotic domain-containing protein;Rad21_Rec8 domain-containing protein)
- cyk-4 (Rac GTPase-activating protein 1)
- dcap-2 (m7GpppN-mRNA hydrolase dcap-2)
- dpy-27 (Chromosome condensation protein dpy-27)
- dpy-28 (Condensin complex subunit 1)
- emb-5 (Suppressor of Ty 6 homolog)
- gei-4 (BZIP domain-containing protein)
- hcp-6 (Condensin-2 complex subunit hcp-6)
- icp-1 (Inner centromere protein ARK-binding domain-containing protein)
- isw-1 (Chromatin-remodeling complex ATPase chain isw-1)
- jmjd-2 (Lysine-specific demethylase 4)
- kle-2 (Condensin-2 complex subunit kle-2)
- let-418 (Protein let-418)
- let-526 (ARID domain-containing protein)
- lex-1 (Tat-binding homolog 7)
- lin-13 (Zinc finger protein lin-13)
- lin-65 (ML domain-containing protein;RING-type domain-containing protein;uncharacterized protein)
- lin-66 (GATA-type domain-containing protein)
- lsy-12 (Histone acetyltransferase lsy-12)
- lsy-2 (Zinc finger protein lsy-2)
- mab-20 (Semaphorin-2A)
- mcd-1 (Modifier of cell death)
- mcm-7 (DNA replication licensing factor MCM7)
- mes-4 (Histone-lysine N-methyltransferase mes-4)
- npp-10 (Nuclear pore complex protein Nup98)
- npp-3 (Nuclear Pore complex Protein)
- npp-8 (Nucleoporin Nup133/Nup155-like C-terminal domain-containing protein;Nucleoporin Nup133/Nup155-like N-terminal domain-containing protein;Nucleoporin_N domain-containing protein)
- nrde-3 (Nuclear RNAi defective-3 protein)
- pbrm-1 (Bromo domain-containing protein;HMG box domain-containing protein)
- phf-10 (PHD finger protein 10;PHD-type domain-containing protein)
- pkn-1 (protein kinase C)
- pola-1 (DNA polymerase)
- pole-1 (DNA polymerase epsilon catalytic subunit)
- pqe-1 (Putative RNA exonuclease pqe-1)
- prp-8 (Pre-mRNA-splicing factor 8 homolog)
- rbr-2 (Lysine-specific demethylase rbr-2)
- sdc-1 (C2H2-type domain-containing protein;Zinc finger protein sdc-1)
- set-16 (PHD-type domain-containing protein)
- sftb-1 (Splicing factor 3B subunit 1 domain-containing protein)
- snrp-200 (U5 small nuclear ribonucleoprotein 200 kDa helicase)
- sop-2 (Polycomb protein sop-2;SAM domain-containing protein)
- spat-3 (E3 ubiquitin-protein ligase RING2 homolog spat-3)
- spr-5 (Lysine-specific histone demethylase 1)
- ssl-1 (Helicase ssl-1)
- sur-2 (Mediator of RNA polymerase II transcription subunit 23)
- swsn-1 (SANT domain-containing protein;SWI/SNF complex subunit SMARCC2;SWIRM-assoc_1 domain-containing protein)
- taf-1 (Bromo domain-containing protein;Transcription initiation factor TFIID subunit 1)
- tam-1 (RING-type domain-containing protein)
- ten-1 (EGF-like domain-containing protein;Teneurin-1;Tox-GHH domain-containing protein)
- tol-1 (TIR domain-containing protein)
- top-2 (DNA topoisomerase 2 top-2)
- trr-1 (Transcription-associated protein 1)
- ubr-5 (E3 ubiquitin-protein ligase UBR5)
- unc-40 (Netrin receptor unc-40)
- unc-71 (Disintegrin and metalloproteinase domain-containing protein unc-71)
- vab-1 (Ephrin receptor 1)
- wnk-1 (Serine/threonine-protein kinase WNK)
- xpo-1 (Exportin-1 C-terminal domain-containing protein;Importin N-terminal domain-containing protein)
- zen-4 (Kinesin-like protein)
